decreased large unstained cell number
Mus musculus, Mouse Genome Informatics, Mammalian Phenotype annotations of single-gene genotypes

decreased number of larger than normal cells which are unstained using routine blood count methodologies; large unstained cells (LUC) are larger than normal lymphocytes, and may be atypical lymphocytes, myeloperoxidase deficient cells or peroxidase negative blasts

Identifier: MP:0012361
Synonyms: decreased LUC number
Parent terms: is a decreased lymphocyte cell number; is a abnormal large unstained cell number

Genes whose perturbation gives this phenotype (15):
- Stx7 (syntaxin 7): Stx7<em1(IMPC)Rbrc>/Stx7<em1(IMPC)Rbrc>
- Pdpr (pyruvate dehydrogenase phosphatase regulatory subunit): Pdpr<tm1b(EUCOMM)Wtsi>/Pdpr<tm1b(EUCOMM)Wtsi>
- Ikzf3 (IKAROS family zinc finger 3): Ikzf3<tm1(KOMP)Vlcg>/Ikzf3<tm1(KOMP)Vlcg>
- Ptdss1 (phosphatidylserine synthase 1): Ptdss1<tm1b(EUCOMM)Hmgu>/Ptdss1<tm1b(EUCOMM)Hmgu>
- Avp (arginine vasopressin): Avp<tm1b(EUCOMM)Wtsi>/Avp<+>
- Fabp1 (fatty acid binding protein 1, liver): Fabp1<tm1b(EUCOMM)Hmgu>/Fabp1<tm1b(EUCOMM)Hmgu>
- Xbp1 (X-box binding protein 1): Xbp1<tm1b(EUCOMM)Wtsi>/Xbp1<+>
- Dyrk2 (dual-specificity tyrosine phosphorylation regulated kinase 2): Dyrk2<em1(IMPC)Ics>/Dyrk2<+>
- Ecrg4 (ECRG4 augurin precursor): Ecrg4<tm1b(EUCOMM)Hmgu>/Ecrg4<tm1b(EUCOMM)Hmgu>
- Dyrk1b (dual-specificity tyrosine phosphorylation regulated kinase 1b): Dyrk1b<tm1b(EUCOMM)Wtsi>/Dyrk1b<+>
- Itgae (integrin alpha E, epithelial-associated): Itgae<tm1b(EUCOMM)Wtsi>/Itgae<tm1b(EUCOMM)Wtsi>
- Elmod1 (ELMO/CED-12 domain containing 1): Elmod1<tm1b(EUCOMM)Hmgu>/Elmod1<tm1b(EUCOMM)Hmgu>
- Pkn1 (protein kinase N1): Pkn1<tm1b(KOMP)Wtsi>/Pkn1<tm1b(KOMP)Wtsi>
- Ppm1m (protein phosphatase 1M): Ppm1m<tm2b(EUCOMM)Hmgu>/Ppm1m<tm2b(EUCOMM)Hmgu>
- Rab19 (RAB19, member RAS oncogene family): Rab19<tm1b(EUCOMM)Hmgu>/Rab19<tm1b(EUCOMM)Hmgu>
